# larval digestive system

Organism: Drosophila melanogaster
Source: FlyBase phenotype annotations (phenotypic class, or the anatomical structure affected)
Further genes annotated only to more specific terms: 393

Any digestive system of the larva.

Genes whose perturbation gives this phenotype (17):
- AMPKalpha (AMP-activated protein kinase alpha subunit): AMPKα<Δ39> PMID:20478298
- l(2)46Eg (lethal (2) 46Eg): l(2)46Eg<unspecified> PMID:11810242
- jeb (jelly belly): jeb<k05644> PMID:14523447
- pita (pita): pita<k05606> PMID:16816412; pita<02132> PMID:16816412
- raw (raw): raw<k03703> (embryonic stage) PMID:9927461
- ppl (pumpless): ppl<06913> (embryonic stage)
- Nhe2 (Na[+]/H[+] hydrogen exchanger 2): Nhe2<1> PMID:19234454
- Dark (Death-associated APAF1-related killer): Dark<k11502> PMID:16816412
- SkpA (SKP1-related A): SkpA<G0389> PMID:16816412
- Ser (Serrate): Ser<RX106> (embryonic stage) PMID:10101132
- Vps28 (Vacuolar protein sorting 28): Vps28<D2> PMID:17935992
- gbb (glass bottom boat): gbb<1> (embryonic stage) PMID:9636086
- sro (shroud): sro<unspecified> PMID:12676319
- Vps25 (Vacuolar protein sorting 25): Vps25<A3> PMID:17935992
- cact (cactus): cact<1> PMID:16816412; cact<4> PMID:16816412; cact<7> PMID:16816412
- Alk (Anaplastic lymphoma kinase): Alk<1> PMID:14523447
- mxc (multi sex combs): mxc<22a-6> PMID:16816412

Identifier: FBbt:00001842
Synonyms: embryonic/larval digestive system
Parent terms: is a digestive system; part of larva
Child terms with annotated genes: cephalopharyngeal skeleton (159); embryonic/larval salivary gland (140); embryonic/larval alimentary canal (193)
